cochlear outer hair cell electromotile response
Rattus norvegicus, Gene Ontology annotations

A rapid, force generating length change of an outer hair cell in response to electrical stimulation. This occurs naturally as during hearing where it serves a source of mechanical amplification.

Identifier: GO:0099129
Parent terms: is a actin-mediated cell contraction
Aspect: biological process
Evidence codes: ISO sequence orthology

Genes annotated directly (1):
- Ikzf2 (IKAROS family zinc finger 2): involved in, ISO
